Relations of Homo sapiens VGLL1 in MSigDB transcription factor motif sets, through Pathway Commons

VGLL1 has its expression controlled by FOXA1; FOXO4; POU3F2; TCF3.